# spindle assembly involved in female meiosis

Organism: Homo sapiens
Source: Harmonizome dataset GO Biological Process Annotations 2025
Set type: biological process
Association: gene-biological process associations from curated gene annotations
Measurement: association by literature curation

The aggregation, arrangement and bonding together of a set of components to form the spindle during a meiotic cell cycle in females. An example of this is found in Drosophila melanogaster. (Gene Ontology, GO_0007056)

Genes (7):
DCAF13, DDB1, PTEN, SKA1, SKA2, SKA3, TUBB8

Link: http://amigo.geneontology.org/amigo/term/GO:0007056
